Organism: Mus musculus
Source: miEAA, NPInter mature

microRNAs (7):
mmu-miR-136-3p, mmu-miR-466l-3p, mmu-miR-880-3p, mmu-miR-330-3p, mmu-miR-3472, mmu-miR-543-3p, mmu-miR-717

microRNA set: Tada2a
